Perognathus alticolus: curated Gene Ontology annotations
Source: UniProt-GOA
Evidence codes: ISS sequence or structural similarity

mitochondrial inner membrane (cellular component, GO:0005743)
- MT-CYB (Cytochrome b): located in, ISS
